# PMC9880519-PUL2-13-e12191-s002.xlsx-Lung tissue-COVID-19-PAH-up-Lung

Organism: Homo sapiens
Source: Enrichr library Rummagene signatures
Set type: gene sets mined from supplementary tables of open-access papers
Resource: https://rummagene.com/

Labelled up (119):
- ABLIM3 (actin binding LIM protein family member 3)
- ACAD11 (acyl-CoA dehydrogenase family member 11)
- ACKR3 (atypical chemokine receptor 3)
- ACOX2 (acyl-CoA oxidase 2)
- ACTN2 (actinin alpha 2)
- ADAT2 (adenosine deaminase tRNA specific 2)
- AIG1 (androgen induced 1)
- ANKRD37 (ankyrin repeat domain 37)
- ATRNL1 (attractin like 1)
- BCL2L11 (BCL2 like 11)
- BTAF1 (B-TFIID TATA-box binding protein associated factor 1)
- C3 (complement C3)
- C5 (complement C5)
- C8B (complement C8 beta chain)
- CAPRIN2 (caprin family member 2)
- CCDC14 (coiled-coil domain containing 14)
- CDC14B (cell division cycle 14B)
- CDC14C (cell division cycle 14C)
- CDH2 (cadherin 2)
- CEP95 (centrosomal protein 95)
- CFH (complement factor H)
- CFHR1 (complement factor H related 1)
- CFHR2 (complement factor H related 2)
- CHKA (choline kinase alpha)
- CLDN2 (claudin 2)
- CMYA5 (cardiomyopathy associated 5)
- COL18A1 (collagen type XVIII alpha 1 chain)
- COLEC10 (collectin subfamily member 10)
- COLEC11 (collectin subfamily member 11)
- CPB2 (carboxypeptidase B2)
- CPNE5 (copine 5)
- CRHBP (corticotropin releasing hormone binding protein)
- CXCL12 (C-X-C motif chemokine ligand 12)
- CYP2C18 (cytochrome P450 family 2 subfamily C member 18)
- CYP2C19 (cytochrome P450 family 2 subfamily C member 19)
- CYP2C9 (cytochrome P450 family 2 subfamily C member 9)
- DDC (dopa decarboxylase)
- DECR1 (2,4-dienoyl-CoA reductase 1)
- DENND5B (DENN domain containing 5B)
- DTNA (dystrobrevin alpha)
- ECHDC2 (enoyl-CoA hydratase domain containing 2)
- EFNA1 (ephrin A1)
- ELOVL2 (ELOVL fatty acid elongase 2)
- ELP2 (elongator acetyltransferase complex subunit 2)
- EMSY (EMSY transcriptional repressor, BRCA2 interacting)
- EPHX2 (epoxide hydrolase 2)
- ERO1B (endoplasmic reticulum oxidoreductase 1 beta)
- ERRFI1 (ERBB receptor feedback inhibitor 1)
- F11 (coagulation factor XI)
- FAM110B (family with sequence similarity 110 member B)
- FAT1 (FAT atypical cadherin 1)
- FNBP4 (formin binding protein 4)
- GAMT (guanidinoacetate N-methyltransferase)
- GNAO1 (G protein subunit alpha o1)
- GPC6 (glypican 6)
- GPR155 (G protein-coupled receptor 155)
- GRB10 (growth factor receptor bound protein 10)
- HAAO (3-hydroxyanthranilate 3,4-dioxygenase)
- HGF (hepatocyte growth factor)
- HIBADH (3-hydroxyisobutyrate dehydrogenase)
- HTRA1 (HtrA serine peptidase 1)
- ID2 (inhibitor of DNA binding 2)
- IGF1 (insulin like growth factor 1)
- IGFBP4 (insulin like growth factor binding protein 4)
- INSR (insulin receptor)
- IYD (iodotyrosine deiodinase)
- KANK1 (KN motif and ankyrin repeat domains 1)
- LONP2 (lon peptidase 2, peroxisomal)
- MACO1 (macoilin 1)
- MAN2A1 (mannosidase alpha class 2A member 1)
- MASP1 (MBL associated serine protease 1)
- MBNL2 (muscleblind like splicing regulator 2)
- MICAL3 (microtubule associated monooxygenase, calponin and LIM domain containing 3)
- MICU3 (mitochondrial calcium uptake 3)
- MIMS1 (mitochondrial inner membrane structural 1)
- MST1 (macrophage stimulating 1)
- MST1L (macrophage stimulating 1 like (pseudogene))
- MYO1E (myosin IE)
- MYRIP (myosin VIIA and Rab interacting protein)
- NMT2 (N-myristoyltransferase 2)
- NR1D2 (nuclear receptor subfamily 1 group D member 2)
- NT5E (5'-nucleotidase ecto)
- PBLD (phenazine biosynthesis like protein domain containing)
- PCID2 (PCI domain containing 2)
- PDE3A (phosphodiesterase 3A)
- PDE8A (phosphodiesterase 8A)
- PHKA1 (phosphorylase kinase regulatory subunit alpha 1)
- PHLDB2 (pleckstrin homology like domain family B member 2)
- PKHD1 (PKHD1 ciliary IPT domain containing fibrocystin/polyductin)
- PLEKHA1 (pleckstrin homology domain containing A1)
- PPP2R1B (protein phosphatase 2 scaffold subunit Abeta)
- PROS1 (protein S)
- PTPN3 (protein tyrosine phosphatase non-receptor type 3)
- RORA (RAR related orphan receptor A)
- SCCPDH (saccharopine dehydrogenase (putative))
- SEC24B (SEC24 homolog B, COPII component)
- SEC31B (SEC31 homolog B, COPII component)
- SERPINE2 (serpin family E member 2)
- SIK3 (SIK family kinase 3)
- SLC12A7 (solute carrier family 12 member 7)
- SLC23A2 (solute carrier family 23 member 2)
- SLC25A28 (solute carrier family 25 member 28)
- SLC2A4 (solute carrier family 2 member 4)
- SLC6A1 (solute carrier family 6 member 1)
- SMOC1 (SPARC related modular calcium binding 1)
- SMOX (spermine oxidase)
- SOX6 (SRY-box transcription factor 6)
- SPATA6L (spermatogenesis associated 6 like)
- SS18 (SS18 subunit of BAF chromatin remodeling complex)
- STAB2 (stabilin 2)
- TBC1D2B (TBC1 domain family member 2B)
- TENM1 (teneurin transmembrane protein 1)
- TMEM131L (transmembrane 131 like)
- TP53INP1 (tumor protein p53 inducible nuclear protein 1)
- TPD52L1 (TPD52 like 1)
- TRAF1 (TNF receptor associated factor 1)
- TSHZ2 (teashirt zinc finger homeobox 2)
- WDR59 (WD repeat domain 59)
- WWP1 (WW domain containing E3 ubiquitin protein ligase 1)

Study: PMC9880519
